Organism: Homo sapiens
Source: Harmonizome dataset Phosphosite Textmining Biological Term Annotations
Set type: biological term
Association: protein-biological term associations by occurrence of biological term in abstracts of publications describing phosphosite on protein
Measurement: association by text-mining

Genes (80):
ABL1 AICDA AKT1 AKT1S1 ARHGEF7 ATF2 BCL2 CCAR1 CCNE1 CDC73 CDCA7 CDK1 CDKN1B CHUK CRIP2 CSF1R CSF2RB CTCF CTNNB1 DDX5 EGFR EIF3H EIF4EBP1 EPOR ESR1
G3BP1 GSK3A GSK3B GYS1 H3C1 HNRNPA1 IFNGR1 IGF1R IKBKB JUN KCNE2 MAPK1 MAPK14 MAPK3 MAPK8 MAPK9 MAX MAZ MET MITF MKNK1 MXD1 MYB MYC MYCL
MYCN NCOA3 NFKBIA NME2 NR3C1 NTRK2 NTRK3 PDGFRB PGR PKM PNPT1 POLR2A PSEN1 PTK2 RAF1 RB1 RELA RPS6 RPS6KB1 SHC1 SMAD3 SOX2 SRC STAT1 STAT3
STAT5B TIAM1 TOPBP1 TP53 WWTR1

Gene set: c-myc
